Organism: Homo sapiens
Source: Enrichr library Rare Diseases AutoRIF Gene Lists
Set type: genes associated with a disease
Resource: https://amp.pharm.mssm.edu/geneshot/

Genes (130):
ACE, ACTA1, ADA, AIDA, ALG2, B3GALNT2, B4GAT1, BAG3, BAX, BGN, BIN1, C2, C3, C7, CA2, CAPN3, CASP3, CAVIN1, CD68, CEL, CELF1, CHAT, CHKB, CHRNE, CNBP,
COIL, COL12A1, COL6A1, COL6A2, COL6A3, COL6A5, COL6A6, COLQ, CRPPA, CRYAB, CTCF, DAG1, DMD, DMPK, DNAJB6, DOK7, DPM1, DPM2, DPM3, DYSF, ERG, FHL1, FKRP, FKTN, FLNC,
G6PD, GAL, GFPT1, GK, GMPPB, GNE, GPI, HP, HSPB8, IL1RAPL1, INPP5K, ITGA7, KIT, KY, L1CAM, LAMA1, LAMA2, LAMA4, LARGE1, LARGE2, LDB3, LMNA, MAL, MBNL1, MBNL2,
MEF2C, MSC, MSTN, MTM1, MUSK, MYF5, MYH7, MYO9A, MYOD1, MYOG, MYOT, NEB, NR0B1, NRAP, NUCLEOLIN, OTC, PABPN1, PAX7, PGD, PIP, PLEC, POLE, POMC, POMGNT1, POMGNT2,
POMK, POMT1, POMT2, PRKN, PTER, PTGS2, RAPSN, REN, RHO, RXYLT1, RYR1, RYR2, RYR3, SELENON, SGCG, SIX5, SMCHD1, SRC, SSPN, STAR, TCAP, TGFB1, TNF, TPM3, TRAPPC11,
TRIM32, TRIO, TTN, UTRN, VCP

Gene list: Congenital Muscular dystrophy
